Organism: Homo sapiens
Source: ChEA3 tissue library, retina
Content: genes co-expressed with the factor in samples of this tissue

Co-expressed genes (300):
PPIL6, ASAH2, OR2L6P, PMCHL2, NLRP14, PON1, PKD1L1, RP11-480I12.9, AP000641.1, RP11-715G15.2, OR2AK2, ZNF859P, RP11-694I15.7, SNTG1, TACR1, RRP8, FXYD2, MAGI2, STAR, ALMS1P1, TTLL11, TPTE2P5, CCDC62, AC006427.2, ESR1,
NDUFB4P6, RP11-680E19.1, LRGUK, HSPD1P14, LINC01347, SUGT1, FAM76A, MARCHF3, CTC-303L1.1, UBXN10, CTB-179I1.3, RP11-846F4.10, AK9, AGBL3, R3HDM2P1, SNHG33, ANKS1B, ZSCAN31, LRRIQ1, CCDC171, RP3-344J20.1, TH, GXYLT1P3, THAP12P2, NME9,
CCDC89, AC009474.1, CLK3P2, OR13G1, RP11-46A10.6, FNBP1P1, OR10AD1, SLC35E1P1, RP11-441M10.1, PHB1P7, AC145141.1, SUGT1P3, TRBV26OR9-2, GPAT2, OR2L8, RP11-852E15.1, RP11-712B9.6, MPP7, TEDDM1, ZPBP2, ZNF487, UBXN2A, GLRA1, DNAI7, RP11-1277A3.2,
RP11-20I6.1, RP11-146D12.6, RP11-327I22.3, ZC3H6, MIPEPP1, RP11-553K23.2, RP11-175B9.2, OR2L9P, ZNF595, ADH6, RP3-453I5.2, CLOCK, AC104772.1, TBC1D31, CYCSP25, BAAT, HMX1, GTF2E1, ZNF252P, VENTXP7, OR2X1P, TCERG1L, LRRTM1, PTH2R, RP11-20P5.2,
DCHS2, KCNH7, ASAH2B, AGGF1P8, RP5-837I24.5, ST13P20, PHC3, ZNF268, RP11-203L2.3, CYP17A1, RP11-144C15.2, MRPS21P3, RP11-373N22.4, AC073109.2, ETFBKMT, RGS22, RP11-144C15.1, CWF19L2, CFAP46, STON1-GTF2A1L, TSGA10, RP11-98H4.4, OR2L5, RP1-76C18.1, CACNA1D,
KY, CCDC66, SYT9, ATP6V0D2, RP1-209B5.2, OXNAD1, GJE1, KCNA3, LRP2BP, RP1-28C20.1, ARHGEF33, SPATA6, KCTD10P1, HDAC1P2, MAP3K13, RPS3AP42, CTD-2146O16.1, LRRTM4, MSANTD1, C10orf67, FBXO36, HYCC2, ST18, NIM1K, ZNF883,
DRC9, SLC2A3P2, WIPF3, RP5-837I24.1, RP11-159H10.4, BOLA2P3, ZNF483, AC005588.2, GLULP5, AC130709.1, LRTM2, IFNK, ST6GALNAC4P1, CCDC180, RP11-87N24.1, RP11-317F20.2, DDX25, CACNA2D3, DEFB108B, RP11-74K11.1, RP11-232D9.4, RP11-428I12.1, CFAP210, RP11-468O2.1, KIF9,
ALMS1, RP11-174F8.1, CFAP43, RP11-688H10.1, AC067940.1, TIGD3, RPS27P25, FGD4, CCDC158, RSU1P2, STKLD1, FBXO16, OR9R1P, RP11-183E9.2, NAT8B, SEC14L5, LRRC4C, BTF3P12, YIPF4, HECW2, RPL17P19, NDUFB4P2, ZNF620, GDAP2, SLC11A2,
GLYATL1P1, RP11-57B24.2, RP11-598O12.1, DPY19L2P2, VSTM2A, PZP2P, ICA1L, RP11-70K10.2, PGAM1P9, NAT8, GS1-165B14.2, ANKRD42, RP11-342L8.2, HMGB1P41, MAGI3, C1QTNF4, AC019070.1, AC026369.1, RP11-50E11.2, GPR21, FANK1, EQTN, KSR2, NRG4, GPR171,
C11orf42, NECAP1P2, RP11-98H4.1, PTPN2P2, RP11-124D2.7, NPAT, RPL7L1P8, OR7E89P, AC000374.1, TPTE2P1, PIK3AP1, GARIN6, CD5, PCDHB4, YAF2, AP000857.2, ATP1B1P1, SPINK7, RP11-616L12.4, SETD2, PREX2, CTAGE14P, ADCYAP1R1, RP3-465N24.5, SNTG2,
RP11-83A24.1, ATP6V1G1P4, CC2D2B, LOC401913, TAGAP, RSPH4A, AC130360.7, TTC41P, RP11-1195F20.7, NDUFB11P1, RP11-131K17.1, DNAJC19P4, RP11-576N17.3, RP11-399F4.1, CBX5P1, AC027612.3, GAD2, PGBD5, GPR26, SAMM50P1, CTB-164L20.1, HMGN1P7, WDR17, RP11-768G7.1, MYO1H,
ARMC2, PRR4, EIF4EP3, ZNF660, MORF4L1P1, NMBR, GRM8, AP000925.2, PLEKHM3, TET1, RP11-521A24.1, EPM2A, CDH12, ECEL1, CHST1, RALGAPA1P1, HSPA8P19, RP11-648L3.1, ZNF398, LRRTM3, PSKH2, TBCCD1, PLPP7, HES2, OR2AD1P

Transcription factor: NR1I3 (nuclear receptor subfamily 1 group I member 3)
